Cul4B-RING E3 ubiquitin ligase complex
Xenopus laevis, Gene Ontology annotations

A ubiquitin ligase complex in which a cullin from the Cul4B subfamily and a RING domain protein form the catalytic core; substrate specificity is conferred by unknown subunits.

Identifier: GO:0031465
Synonyms: cullin-RING ligase 4B
Parent terms: is a Cul4-RING E3 ubiquitin ligase complex
Aspect: cellular component
Evidence codes: IEA electronic annotation; ISS sequence or structural similarity

Genes annotated directly (4):
- cul4b.S (cullin 4B S homeolog): part of, IEA
- ddb1.S (damage-specific DNA binding protein 1 S homeolog): part of, ISS
- dtl.L (denticleless E3 ubiquitin protein ligase homolog L homeolog): part of, ISS
- dtl.S (denticleless E3 ubiquitin protein ligase homolog S homeolog): part of, ISS
